# normal histone H4-K20 trimethylation during vegetative growth

Organism: Schizosaccharomyces pombe
Source: PomBase single-locus phenotype annotations

A cellular process phenotype observed in the vegetative growth phase of the life cycle in which trimethylation of lysine at position 20 of histone H4 is normal (i.e. indistinguishable from wild type).

Genes whose perturbation gives this phenotype (1):
- pdp1 (PWWP domain protein Pdp1): pdp1-W65A (amino_acid_mutation, Endogenous, western blot used in manual assertion) PMID:19250904; pdp1-Y63A (amino_acid_mutation, Endogenous, western blot used in manual assertion) PMID:19250904

Identifier: FYPO:0004222
Synonyms: normal histone H4 K20 trimethylation during vegetative growth; normal histone H4K20me3 during vegetative growth; normal histone lysine H4 K20 trimethylation during vegetative growth
Parent terms: is a normal histone methylation during vegetative growth
